Organism: Canis lupus familiaris
Source: Gene Ontology annotations
Aspect: biological process
Evidence codes: IBA biological aspect of ancestor; IEA electronic annotation

Genes annotated directly (1):
- UIMC1 (ubiquitin interaction motif containing 1): involved in, IBA; IEA

Genes annotated directly: involved in, IEA (14):
APLF ASF1A BABAM1 CTPS1 DTX3L EP300 HDAC3 HDGFL2 KDM1A PCNA PHF1 RNF168 SIRT7 UBR5

GO term: DNA repair-dependent chromatin remodeling
A chromatin remodeling process that allows DNA repair enzyme to access genomic DNA and repair DNA lesions.
Identifier: GO:0140861
Synonyms: DNA damage-dependent chromatin remodelling
Parent terms: is a chromatin remodeling; part of DNA damage response
